Coronary Artery Calcification
Rattus norvegicus, Rat Genome Database disease ontology annotations

Calcification of coronary arteries involves early deposition of calcium in the formation of an atherosclerotic plaque.

Identifier: DOID:9008778
Synonyms: CAC
Parent terms: is a hereditary arterial and articular multiple calcification syndrome
Evidence codes: ISO sequence orthology

Genes annotated directly (3):
- Phactr1 (phosphatase and actin regulator 1): ISO PMID:23394302; ISO PMID:23561647; ISO PMID:26789557; 1 more
- Slc20a2 (solute carrier family 20 member 2): ISO from ClinVar PMID:25741868
- Tnfrsf11b (TNF receptor superfamily member 11B): severity, ISO PMID:22943310
